KCNJ13 (Homo sapiens): relations recorded in MSigDB transcription factor motif sets

KCNJ13 has its expression controlled by ATP12A; CEBPA; CEBPB; CEBPG; FOXA1; FOXC1; FOXD1; FOXF2; FOXO4; GATA1; GCM1; HNF1A; LEF1; MECOM; NFIL3; POU2F1; REPIN1; RREB1; SRF; STAT5A; TCF4; TEAD1; VDR; ZNF384.